ZBTB38
Homo sapiens, Enrichr library BioPlex 2017

Set type: proteins that physically interact with the named protein or belong to its complex
Resource: http://bioplex.hms.harvard.edu/

Genes (15):
- DHX36 (DEAH-box helicase 36)
- EIF5B (eukaryotic translation initiation factor 5B)
- H2AC21 (H2A clustered histone 21)
- IPO7 (importin 7)
- LRR1 (leucine rich repeat protein 1)
- MRPS35 (mitochondrial ribosomal protein S35)
- NEMF (nuclear export mediator factor)
- RPL26L1 (ribosomal protein L26 like 1)
- RPS3A (ribosomal protein S3A)
- SDAD1 (SDA1 domain containing 1)
- SIRT1 (sirtuin 1)
- TRIM26 (tripartite motif containing 26)
- YTHDC2 (YTH N6-methyladenosine RNA binding protein C2)
- ZCCHC17 (zinc finger CCHC-type containing 17)
- ZNF689 (zinc finger protein 689)
